microRNA set: VWA8
Species: Homo sapiens
Database: miEAA, miRTarBase mature

microRNAs (4):
- hsa-let-7b-5p
- hsa-miR-1227-3p
- hsa-miR-1229-3p
- hsa-miR-30a-5p
